# ketamine

Organism: Homo sapiens
Source: DSigDB
Evidence: PubChem bioassay activity

Targets (1):
- TTR (transthyretin)
